Compound: ONAPRISTONE
Species: Homo sapiens
Database: Probes & Drugs

Targets (4):
- AR (androgen receptor): biochemical pActivity 6.57
- NR3C1 (nuclear receptor subfamily 3 group C member 1): antagonist; biochemical pActivity 7.57
- NR3C2 (nuclear receptor subfamily 3 group C member 2): antagonist; biochemical pActivity 6.33
- PGR (progesterone receptor): modulator, antagonist; biochemical pActivity 7.74; cellular pActivity 8.66; drug target
